Organism: Homo sapiens
Source: Enrichr library TISSUES Experimental 2025
Set type: genes or proteins expressed in a tissue or cell type
Resource: https://tissues.jensenlab.org/Search

Genes (1445):
F13A1, UQCRH, DCTN2, SOD1, ATAD1, LRG1, RAB2A, YBX3, H3-7, ALDH9A1, AP2M1, AP2A1, LPP, BLVRA, ORM1, ATPAF1, CKMT2, PACSIN2, ERP44, KARS1, RPL6, RPL5, RPL10A, MYL3, EEA1,
OPA3, SPTAN1, RPL30, CKM, COPS2, MYH7, BCL2L13, PCCA, CAVIN4, ACOT1, TLN2, ADD1, RHOC, MSRA, TBCA, ARPC2, PGM1, ANXA4, RABGAP1L, HSP90AB1, PEA15, QDPR, ANXA5, PDCD6IP, CYB5A,
DHRS2, PLA2G2A, DARS2, AUH, PPP2CB, VAPA, MTCH2, RPLP1, SEPTIN11, QPRT, TIMM8A, UQCRC1, COX6A1, PRELP, GLG1, MDH2, COL14A1, APOC3, GDI1, CLIC4, EEF1A1, PSMD4, CYGB, PYGB, GMNN,
CLEC3B, BLVRB, PMPCB, RPS17, SOD3, PURA, MTAP, ATP1B1, NDRG2, COPB2, NPLOC4, HPR, EIF4A2, STIP1, SYT1, ADD3, PDCD5, CNBP, PHB1, CRYM, PTGFRN, PGM2, NDUFA3, RPN2, UBA1,
SARS1, PGLYRP2, PDK2, RPS20, NDUFB4, INPP1, ARF1, PCCB, TRIM55, RPL19, AKR1C3, UTRN, DCN, RPS9, DARS1, RDH14, RDX, RPL21, YWHAG, C4BPA, HNRNPDL, CTNNA1, AK3, TNNI1, BCKDHB,
TUBB4B, MTX2, PSMD2, CLIP1, VASP, ENG, NDUFB7, ECHDC3, RBP1, EEF1A2, NIPSNAP3B, PCBD1, SLC25A6, OXCT1, TMSB10, PSMD8, CKAP4, SERPINA3, APOH, RAP1A, DDX3X, S100B, RPL4, MYH6, SLC25A5,
DYNC1LI2, SLC48A1, TUBB2B, NDUFB10, ECHDC1, COPG1, HADHB, ALAD, HDHD2, APCS, RPS6, TPM2, AAMDC, SFTPA2, EPN1, COMT, HSPA8, CLTB, CCNI, HSPB1, SERPINF2, HNRNPU, MAP1B, PPIF, PRDX4,
PSMC4, DNM2, CAPZA1, ARPC1B, DLGAP3, ILF3, PRKAR2A, OTUB1, PLG, GBE1, ALDH4A1, CTNND1, CALU, S100A9, MSI2, BCAM, C4A, TBCB, GLS2, RPL32, PSMA4, RPL34, EML2, MYL2, ACOT13,
ARCN1, GPT, SERPINB6, HIBADH, H1-10, ACAA2, BAG3, BDH2, GSTP1, COL15A1, H1-2, A1BG, PMPCA, NIPSNAP1, ALDH2, APOA4, APEX1, PSMA1, ANXA11, PRDX1, RPL28, FLNC, ARL3, GNG7, OPTN,
DLC1, NDUFB11, LAMA5, GPS1, COL6A6, ACO1, PGLS, COL6A3, BDH1, ITLN1, RPS5, UGGT1, COX6A2, PFN1, HSPB8, PPP1R12B, SOAT1, COPS5, HSPA6, CLU, TWF2, PTER, MYH3, PSMD9, NHLRC2,
LIMS1, AKR1A1, MIPEP, RPL26, IDH1, YWHAZ, LDB3, AGK, PLIN3, RAB5B, GSTM2, RIDA, SPTA1, DNAJC8, APMAP, APOOL, PALLD, DNAJC11, PPA2, MTHFD1, PPP5C, ESD, UBE2V2, LAMA2, CTNNB1,
EIF4G1, RMDN1, SFPQ, ITGB1, HP1BP3, PEBP1, MB, CAVIN3, HINT2, PSMD12, NPPA, IDH3B, RPS27A, VPS72, SH3GLB1, PAFAH1B1, RPS15A, TMOD1, MYH9, FDXR, RPS10-NUDT3, ABI3BP, STXBP1, ACOT9, LDHA,
NUBPL, TSTD1, ECH1, SNCA, BMP10, ATP5F1A, HNRNPM, SNX6, MAPRE2, RAB1A, PPIB, IGLL5, AHNAK, TACR1, NT5C, CCT7, DKK3, PPP1R12A, SCCPDH, DYNLRB1, ANXA3, TMSB4X, NDUFA10, MMP1, PROS1,
RPS25, SLC27A1, TUBA4A, CLTC, NAXE, NPPC, FKBP4, MYOM1, S100A6, TRIM28, GRHPR, S100A10, COL6A1, LYZ, HDHD5, NDUFA9, XRCC6, PDIA6, C5, MVP, SRI, KGD4, GNAI2, RRAS, SSBP1,
HNRNPK, OBSL1, MTARC2, ATP6V1A, RAB21, CD9, A2M, NDUFA13, PKP2, ASS1, PPA1, HSPE1, C1D, CP, VPS35, C1QBP, ATP5F1E, MCAM, ITGA1, NDUFB3, PRKAA2, PDXK, TRIM4, LYPLAL1, LETM1,
SAA2-SAA4, RPL13A, AK1, PPM1A, JUP, HINT1, ACY1, ATP5MK, GYS1, EEF1B2, S100A8, CFHR1, CAVIN1, NDUFS5, NDUFV2, GART, MFAP5, ABHD10, ALDH1A1, DYNC1I2, EDF1, ITIH1, DDX1, SERPINC1, ERC2,
GSTO1, NDUFS3, AGXT, KCTD12, HSPB7, CTTN, IDH2, SMARCA5, CCT4, SEC22B, TIMM13, RPS12, OGDHL, ABCA2, RPS18, PRMT1, HSPA5, FERMT2, COQ7, AK4, PAFAH1B2, FTH1, AASS, LAMA4, RBP4,
COX17, KANK2, CYCS, IMPDH2, HSPA12A, PLEC, ATP5F1C, COXFA4, WARS1, UQCRB, DCTN1, SPATA20, CAPN2, DEFA1, UNC45B, PLPBP, FARSA, TTF2, RALA, CORO1C, S100A13, ATP5MG, COQ8A, CFH, USP5,
NIT2, ANG, PSMD14, NPRL3, ARPC3, CAPZA2, PDHA1, ATAD3A, CAP1, PPP2R1A, TPM4, NIPSNAP3A, NQO2, TAGLN, HSPB2, ACTN1, CCT8, HBB, ALDH7A1, MAT2A, PFKL, AKR1B1, LONP1, SDHA, RNASEH1,
ARPC5, PYGM, XPNPEP1, EZR, NDUFA8, MYL4, AMT, DHTKD1, NAP1L4, DBT, MYOM3, COX7A1, NDUFS1, NDUFV1, VIM, PA2G4, PLCL1, ACTR2, EIF4G2, DYNLL2, UGP2, RANBP1, DHX9, TAC4, LTBP1,
VWF, CES1, GPX4, BSG, CDC42, MIX23, MYOZ2, PTGDS, NONO, PPP2R2A, UBE2N, SDHB, PSMA2, RPL7, NIPSNAP2, CMPK1, DECR1, SLC25A24, TXNRD2, KHSRP, FECH, RDH13, CA1, LAP3, PSMB2,
ZYX, FAM162A, RAB43, MSRB2, VARS1, CASQ2, ADSS1, NDUFA5, CUL4A, HSPA4, APOD, ENO3, ACTN4, CD81, ATIC, EPRS1, MLYCD, MYL7, PCYOX1, CALR, CKB, VBP1, C1R, PSMB6, ABCA8,
GAPDH, CTNNA3, COPS6, FIS1, MRPS7, MYH14, COQ6, ANXA7, PCBP2, MAPK1, SYNPO2L, H2AC4, FABP3, LMNA, DYNC1LI1, ISOC2, CCDC63, RTRAF, PSMA3, PSMA5, SORD, SEC31A, EIF2S1, ETFB, LYRM7,
HSDL2, ATP5PF, SVIL, STOML2, ATP5PO, SPTBN1, PRKDC, RPL11, CNDP2, FARSB, TMEM43, LGALS1, KATNAL2, CSTB, RO60, PDLIM5, MYL5, PDGFRB, NOL3, NDUFB6, LMCD1, GARS1, GATM, CA4, DBNL,
CD59, PHGDH, ADH1C, TPR, TAGLN2, ST13, COQ9, LOC112694756, HBA1, H1-0, DDAH2, TMED10, TLN1, B2M, PLIN1, TARS1, ACADM, NAPSA, PLIN4, HNRNPR, NFS1, VCAN, ALDH6A1, SPTB, ARPC1A,
ADH1B, TNS1, HNRNPA1, S100A11, PSMC3, ADHFE1, PTGR2, ERP29, ACYP2, PRPH2, CDH2, APOBEC2, EHD4, ABHD14B, BPHL, TIMM44, RPSA, LACTB, DDB1, AIFM1, LASP1, TUBA8, NDUFB8, LHPP, LACTB2,
RTN4, GRPEL1, HNRNPUL2, PPP1CB, ANK3, RPS19, SIAE, COX7A2, RAB1B, F12, SOD2, MAT2B, DPY19L1, PDIA4, BCAP31, RACK1, SGCB, FKBP1A, ADH5, SULT1A3, TNNI3, GOLT1A, DTD1, BRIX1, PON1,
HSPG2, MLIP, SAMHD1, DHRS4, UBE2L3, CAV1, SUGT1, DDX39B, SUOX, NDUFB1, MCEE, CMYA5, XRCC5, AMBP, LMNB1, TOM1, HNRNPH1, ITGB1BP2, COL18A1, ESYT1, NIBAN2, EIF3A, AKR1C2, LMAN1, SKP1,
TGM2, SUCLA2, CXCL10, RRBP1, CCT2, AIMP1, OCIAD1, EPHX1, CANX, DSTN, ATP5IF1, MLEC, CBR1, MYH11, NAP1L1, PSMB4, UFL1, PALM2AKAP2, STXBP3, PSMC5, OGN, CACNA2D1, PGP, HACL2, ATOX1,
HPRT1, EIF3G, RBMX, SERPINB1, SERBP1, SH3KBP1, EIF2S3, CAVIN2, COBL, WFS1, HBD, H2BC3, CRYL1, PRKAR1A, SYNCRIP, ACTC1, HNRNPA2B1, CPT2, GMPPA, CFL2, PNPO, ATP5ME, MRPS22, SIRT5, ISOC1,
PSME2, MCCC1, ARHGAP1, AKR7A2, TPPP, ANXA6, MSN, YARS1, PACSIN3, PITRM1, FABP4, ENO1, ATP5F1D, TFAM, GLOD4, CORO1B, OGDH, LMNB2, MYBPC3, EIF1, EPS15L1, PSME1, ATP5MF-PTCD1, ATP5F1B, TRMT10C,
RPL9, USO1, FAHD2A, PARK7, ELOC, AHSG, EMILIN1, SRFBP1, CISD1, H2BC18, EPB41L2, SMURF1, PGAP1, SRL, SYNM, MFAP2, EHD2, CAMK2B, HHATL, RHOA, ACD, COA3, SELENBP1, HNRNPD, ARL6IP5,
IARS2, UBA6, LDLR, COX7C, HDLBP, IQGAP1, MYLK, TUBB6, NOL6, ANXA1, ITIH2, ASAH1, CRIP2, KPNB1, ECI2, SNX3, MYBPHL, MYO18A, ANK2, ACTR1A, GFM1, TXNRD1, PSMD3, FLNB, VAPB,
CZIB, ECHS1, SLIRP, PSMD13, ANXA2, APOE, C8B, MYPN, TTR, NNT, COL6A2, GET3, SORBS2, LRPPRC, PLS3, DES, FBLN2, ACAD9, SAMM50, BGN, DNM1L, DUSP3, PPP1R13L, FGB, DLAT,
RUVBL2, ACADS, OLA1, SEPTIN10, ATP5MJ, PTBP1, NDUFA6, ALDOC, PFKP, OXSM, HSPD1, ABAT, CLYBL, ACTN2, RARS1, NDUFS6, PTPN11, GYG1, HSP90AA1, CCDC141, SCRN2, RPL18A, CS, GSTT2B, AFM,
CNN3, NARS1, VCP, LMOD2, RPL3L, HADHA, COX4I1, ECI1, RAP2C, KPNA4, ITIH4, GANAB, PRDX3, TPM3, RTN4IP1, ALDH1B1, HYOU1, GDI2, PSMD6, GNA11, DDTL, PHB2, EIF4A1, SERPINA1, ETFA,
SEC23A, PPIL1, TXNL1, RTCB, RPS4X, NEXN, GLO1, GPD1, EEF2, SLC25A11, GNB2, HSPA9, LYPLA1, DAG1, SEPTIN9, LAMB1, ALDH1A2, H3-3B, PLCXD3, RPL29, PSMB1, CALD1, TJP1, CCT5, YWHAH,
DSPP, FLNA, GRID1, ABLIM1, DSG2, STOM, ISCU, ARPC4-TTLL3, NAXD, NDUFA7, PAICS, CTSD, POSTN, TRIM25, SYNPO2, TXNDC17, CCDC198, SYCP2, PSMA6, SEPTIN7, CYB5R3, ATP5PD, NEBL, CA2, NDUFS2,
REEP5, YWHAQ, PSMC1, SET, PANK4, COX6B1, RPL14, VTN, CRAT, CBR4, ANK1, XIRP1, RPS13, MYH10, CDC37, GLRX5, HSD17B4, GNB1, MFGE8, HSPB3, RBBP7, PCBP1, TPSB2, BCO2, AHNAK2,
PPP1R12C, EIF4H, BAG2, ENO2, VCL, ATP1A2, TMLHE, DNAJA2, NACA, NDUFB5, HBG2, DGLUCY, TUBB8, HMOX2, VAT1, NIBAN1, NSFL1C, PCDHGA5, AZGP1, NAMPT, EPB41L3, GNAS, LRPAP1, PSMD1, DDAH1,
RPL23A, GNG12, DPYSL2, CALM1, SUCLG1, NAGK, PSMD7, NID2, BCAT2, TPD52L2, HSD17B10, SORBS1, HSPA1A, ACTG1, CRYZ, MAPRE1, ANKRD1, SBDS, TCAP, TPP2, MYL12A, NUDC, AFG3L2, FBLN1, NCAM1,
ABHD11, SSB, IVD, MARCKS, PTPRD, MPST, TUFM, SAR1A, FKBP2, HUWE1, ASPH, ATP1A3, TF, NPM1, CTBP1, APRT, CCT3, SRP9, HAGH, ADIRF, AGL, CAMK2D, SNX5, RPL3, CAPZB,
HEBP2, GSR, TPI1, NID1, PFDN5, WDR1, CSDE1, CAND1, RPS2, EPHX2, SPEG, IDH3G, PDLIM1, IDH3A, FGA, P4HB, HSPB6, HMGB2, YWHAE, TOR1AIP1, SLC8A1, ENAH, TIMM9, VPS11, NDUFS4,
DDOST, PSMC6, PDHB, RPL7A, RUVBL1, PPIA, NPEPPS, NUMA1, TGFBI, EHD1, SCFD1, SLMAP, IMPA1, PDHX, APOB, ATP6V1B2, GSPT1, HIBCH, MACROD1, CHCHD2, IMMT, TMT1B, SMPX, ATP1A4, TIMM10,
SYNPO, AOC3, LAMC1, ACADVL, APOA2, OBSCN, LOC102724023, H1-4, APEH, CAPNS1, DDX17, CAPN1, FHL2, LDHD, RPS14, MYLK3, MICOS13, PSMA7, TALDO1, PFDN6, FGG, GNPDA1, GPD2, PCBD2, RAB10,
RAI1, SNX2, ATP2A2, NDUFC2, SERPINF1, NANS, TUBA1A, FKBP3, PRKAR2B, TNNT2, AKAP12, EIF5, NME1-NME2, COQ3, NDUFS8, NEDD8-MDP1, RPL12, PTCD3, MYO15A, COPS4, FUNDC2, RPL31, TRAP1, SHMT2, CMC1,
PGK1, SRSF1, EIF3B, GSTM3, TMEM198, NDUFA12, MTPN, PPP1R7, RYR2, GC, HADH, ACSL1, TXLNB, FABP5, DCXR, QARS1, MAOB, APOA1, COX5A, PCMT1, GSTK1, PITPNA, PSMB3, SLC25A12, COX5B,
MYOF, SERPINA6, AARS1, UQCRQ, MFN2, CYB5R1, L2HGDH, GOT2, RPS7, TPM1, POTEF, FLOT2, FASN, EIF3C, UQCRC2, MECR, ACO2, CD34, CLIC1, VPS13C, MRPS9, TPPP3, HNRNPL, TPT1, SLC25A3,
SMTN, NIT1, RPL22, HMGCL, FSCN1, GLRX, DMD, CD36, BCKDHA, APPL1, HMGB1, ACAA1, IAH1, MUSTN1, ACOT2, SGCG, HPX, EEF1G, STBD1, BPNT1, NUCKS1, ACSS1, RPL8, MYH4, PRPS1L1,
RPS3A, FXR1, CHCHD3, MAOA, HNRNPA3, SLC4A1, CFAP57, OPLAH, DYSF, USP14, GNAO1, CAND2, TACO1, ALDH3A2, PCDHB11, PRDX5, HSD17B12, F9, PNPT1, KIF5B, PTRHD1, ALDH5A1, LRRC47, COQ5, CTSB,
ARHGDIA, LMOD1, TOMM70, PYDC1, DPP3, REXO2, LTA4H, ERLIN2, COPS3, TMEM263, PDLIM3, EEF1D, UCHL1, NDRG1, SERPING1, TCP1, CSE1L, RSU1, PALMD, TOM1L2, CFI, MPC2, HRC, SLC25A4, SND1,
DLST, JPH2, MCCC2, PGAM2, RPS8, SQOR, CRYAB, RPL35A, ITGA7, ADPRHL1, APOC1, FXN, RPL18, NDUFB9, NUCB2, RPN1, CPT1B, FAHD1, PSMB5, ILK, NHERF1, SGCD, PFKM, ACTR3, TRAPPC9,
LGALS3, CCT6A, TMPRSS4, MECP2, ACTA1, HSPA2, CSRP3, UACA, PSMD11, NES, ELOB, CACNA2D2, RAB14, VDAC1, PSMC2, MFAP4, PGM5, SCO1, RAB6A, ACTR1B, RPL27, RAD23B, SERPIND1, TOX4, RPS16,
RANBP2, PSMB7, MPC1, MMUT, DTNA, DYNC1H1, SGTA, LUM, C8A, PDIA3, MAP4, SNTA1, HNRNPH3, PTGR1, CPNE3, PDPR, ACTA2, GCDH, YWHAB, PGAM4, SMYD1, CNN1, GRB2, VDAC3, OLFML1,
TACC2, PCDHB16, SLC25A20, AK2, SNX1, MACF1, AKR1C1, C3, SUCLG2, PRKAG2, EHD3, ACADSB, KRT5, PRDX2, PKM, FUBP1, ATP5PB, CCDC124, RPL15, MYL6, KHDRBS1, ROCK2, GSN, AP2B1, NUTF2,
TKT, ACAD8, CMBL, LGALS3BP, RAD23A, UQCRFS1, RAB7A, RPLP0, MRPS31, S100A1, APOO, COX6C, GPD1L, KNG1, MYOM2, MRPS5, FN1, MTIF2, SEPTIN2, MRPS23, TXN2, KTN1, ACLY, PFDN2, FBN1,
DPYSL3, HEBP1, ORM2, ARHGDIB, ETFDH, COPA, CLIC5, NDUFS7, SRSF3, GPX3, ANP32A, HSD17B8, DBI, FBLN5, SGCA, PRXL2A, SFXN1, PABPC4, THAP4, NUCB1, SPG7, LTBP4, RPLP2, VWA8, RPS3,
MYL9, NSF, PTGES3, RAN, TANGO2, MAP2K2, S100A4, NEK7, AHCY, HSP90B1, PLPP6, EFEMP1, CDH13, TUBA1B, H4C15, PHPT1, ASMTL, MYH1, ACSF2, PABPC1

Set: RIGHT ATRIUM
